abnormal amino acid level
Rattus norvegicus, Rat Genome Database, Mammalian Phenotype annotations

any anomaly in the amount of a carboxylic acid containing one or more amino groups (-NH2) and a carboxyl (-COOH) group

Identifier: MP:0005332
Parent terms: is a abnormal homeostasis
Child terms with annotated genes: abnormal circulating amino acid level (19); abnormal thyroxine level (2); abnormal triiodothyronine level (1); abnormal urine amino acid level (3); decreased amino acid level (3); abnormal isoleucine level (1); abnormal valine level (1); abnormal gamma-aminobutyric acid level (1); abnormal leucine level (1)

Genes whose perturbation gives this phenotype (1):
- Myc (MYC proto-oncogene, bHLH transcription factor): PMID:22842522

Further genes annotated to more specific terms (21):
Ren, Bckdk, Ctns, Fh, Gad1, Tshr, Sod3, Aire, Fah, Ccl2, Mmp9, Lrrk2, Tmem67, Ets1, Clcn6, Anks6, Cd40, Lepr, Col4a5, Adamts13, Mmp2
